Organism: Homo sapiens
Source: Enrichr library MAGMA Drugs and Diseases
Set type: genes mapped to variants associated with a trait
Resource: https://github.com/nybell/drugsets/tree/main/DATA/GENESETS

Genes (25):
- HTR1E (5-hydroxytryptamine receptor 1E)
- KCNJ1 (potassium inwardly rectifying channel subfamily J member 1)
- HTR1D (5-hydroxytryptamine receptor 1D)
- KCNJ14 (potassium inwardly rectifying channel subfamily J member 14)
- KCNJ10 (potassium inwardly rectifying channel subfamily J member 10)
- KCNJ11 (potassium inwardly rectifying channel subfamily J member 11)
- DRD3 (dopamine receptor D3)
- HTR2C (5-hydroxytryptamine receptor 2C)
- DRD2 (dopamine receptor D2)
- HTR2A (5-hydroxytryptamine receptor 2A)
- HTR1F (5-hydroxytryptamine receptor 1F)
- ADRA2B (adrenoceptor alpha 2B)
- HTR2B (5-hydroxytryptamine receptor 2B)
- DRD1 (dopamine receptor D1)
- ADRA2C (adrenoceptor alpha 2C)
- EHMT2 (euchromatic histone lysine methyltransferase 2)
- HTR5A (5-hydroxytryptamine receptor 5A)
- ADRA2A (adrenoceptor alpha 2A)
- KCNJ15 (potassium inwardly rectifying channel subfamily J member 15)
- HTR7 (5-hydroxytryptamine receptor 7)
- CYP2D6 (cytochrome P450 family 2 subfamily D member 6 (gene/pseudogene))
- HTR1A (5-hydroxytryptamine receptor 1A)
- KCNJ12 (potassium inwardly rectifying channel subfamily J member 12)
- HTR1B (5-hydroxytryptamine receptor 1B)
- KCNJ8 (potassium inwardly rectifying channel subfamily J member 8)

Gene list: Yohimbine
